GO term: positive regulation of type IV hypersensitivity
Species: Macaca mulatta
Database: Gene Ontology annotations
Description: Any process that activates or increases the frequency, rate or extent of type IV hypersensitivity, a type of inflammatory response.
Identifier: GO:0001809
Synonyms: up regulation of type IV hypersensitivity; up-regulation of type IV hypersensitivity; upregulation of type IV hypersensitivity
Parent terms: is a regulation of type IV hypersensitivity; is a positive regulation of T cell mediated immunity; is a positive regulation of hypersensitivity
Regulates: positively regulates type IV hypersensitivity
Aspect: biological process
Evidence codes: IEA electronic annotation

Genes annotated directly (1):
- ZP3 (zona pellucida glycoprotein 3): involved in, IEA
